WRAP53 (Homo sapiens): relations recorded in MSigDB transcription factor motif sets

WRAP53 has its expression controlled by ELK1; FOXO4; HNF4A; LEF1; MAX; MAZ; MSX1; MYC; NR2F2; PAX4; PITX2; PPARA; REL; RELA; SOX5; ZIC2.